Gene set: KP-N-YS
Species: Homo sapiens
Database: Harmonizome dataset GDSC Cell Line Gene Expression Profiles
Set type: cell line
Association: gene-cell line associations by differential expression of gene across cell lines
Measurement: gene expression by microarray

High expression (167):
TNMD, EIF3K, DROSHA, ZNF8, NAALAD2, ZNF586, PDCD5, ACTN3, DPF1, DCAKD, CCNJ, UBA2, ZDHHC11, TNNT2, FASTKD3, TIMM50, SPC25, PSMD8, CHEK2, SRP9, DLL3, P2RX3, ZNF146, FBL, ZNF551,
ZNF536, DDX46, PDZRN4, KIF20A, TNNI1, VEGFD, NDRG4, RANBP1, SPDL1, SMC6, TMEFF1, LRRN3, FBXO5, MYH10, CCT5, PRPF31, HTR3A, DACT1, CHRNA1, AURKB, ZSCAN5A, NOL11, SARS2, UQCRFS1, BCCIP,
HAND1, ZNF132, ZNF274, DYNLT1, SNRPD1, PIMREG, PAF1, INTS7, TBCB, SEPHS1, NNAT, ASPM, NIF3L1, SNHG14, CHORDC1, UBE2E3, SMPX, DDX1, ILF2, UBE2M, SIPA1L3, SKP1, LRRC40, DNA2, PXMP2,
ZNF571, HNRNPH3, NDUFC2, TAF1A, GLMN, NEFM, BLMH, HAND2, RFX1, POLR2I, SUMO1, LGI1, DPYSL4, OIP5, ZNF444, ACAT2, FRZB, UBE2N, MAB21L1, TPSG1, MATN3, HNRNPM, ABCC9, YWHAQ, MCM10,
ZNF304, DBH, ERCC8, ANP32E, CHRNA5, SPAG5, APOO, ZNF606, HNRNPA0, CDO1, ZNF124, TAF5, SCHIP1, TMSB15A, CCNB2, DCX, TMEM35A, TPRKB, TP53BP2, CEP72, MTF2, RNF34, TRIP13, GREM2, CDH10,
PHOX2B, ZBTB18, LRRTM2, ST6GALNAC5, NDC80, GJC1, STRAP, ZNF671, HAUS5, SLC38A4, TTTY15, TRIM17, CHRNA3, ELAVL4, GNG3, RCN2, SPTBN4, ZNF211, ZNF345, EXO1, TBCE, HSPA14, SRSF3, RPRM, NEUROD1,
ANKRD53, NHLH2, POLA2, DZIP3, FANCL, HAMP, CNN1, DHX9, NFKBIB, MYL7, EGLN2, ABCC8, SERTAD3, SAR1A, LRP1B, NCAN, ACAA2

Low expression (209):
LPXN, TNIP1, C1RL, CEP164, UBA7, BCKDHA, HNF1B, MAN1B1, SERGEF, GYS1, ACSM3, NAGLU, ABCA7, AKT1, SMPD2, TRIM38, MZF1, POU3F1, REPS2, INO80B, ZDHHC24, PPARA, FOXN2, MON1B, TMEM92,
TBC1D10B, TGDS, MT1M, TAP2, VAC14, PARP12, PTH, BCKDK, MATN1, SLC67A1, HOXA2, PADI4, ARPC4, SH3TC1, MST1L, STYXL1, TRAM1, ZGPAT, SPAG8, MAP2K5, DAZAP2, TAFAZZIN, NABP1, GPR32, RBCK1,
HMGCL, ZNF280A, GPR135, PGPEP1, SLC12A9, TWF2, ENTPD5, HLA-F, VWA1, TOLLIP, NR1H2, FBXO31, PSME1, ATP6V1H, SSX5, TAPBP, KIAA0319L, MAFK, IRF2, UBXN6, ARSA, RNH1, NPHS2, MPL, MT1H,
SH3BP1, APOL6, PCDH11X, GALT, WWP1, APOL2, TPRA1, OR1D2, SLC20A2, DCAF10, ETHE1, PSG3, DSC1, SNTB1, ZNF592, RUNX1, ADRA1D, RELA, EPHB1, NUDT18, CXCR2, LOC257152, CLASRP, TRPC4, SHH,
SCAND2P, OSR2, PPP1R11, GAD1, CNTNAP3B, PMM2, TESK1, MLYCD, COL11A2, IQSEC2, BHLHE41, AP5Z1, PRKD2, ARHGAP45, PSMB8, FBXO22, LRP10, CAMTA2, IFIH1, BTBD8, MAPK3, CBX7, RNF39, PTGDS, MST1,
DHRS12, C2, CYTH2, SLC22A14, PDSS2, PEX16, FASTK, ZNF226, LETM1, POLL, ISG20, RNPEPL1, IKBKB, CTSD, COG7, ERBB4, IRF3, TAF9B, FOSL1, FUT7, TSSC4, KLHDC4, ATF5, MR1, UFM1,
S100A2, ACTR2, MAN2C1, IGFBP6, DDX41, CHCHD7, DDX28, TLN1, LRPAP1, MVP, CTDSP1, TPP1, ANXA11, CEBPB, NOP53, FMNL1, ZNF468, IRF5, NLGN1, PIK3CB, PDE7B, IRAK4, HNRNPUL1, ZNF408, PPA2,
BATF, SQOR, SIRT7, PIP4K2A, RPL10L, BIN3, BCL2L13, ZNF41, SIDT1, CREB3, ELF1, DNAAF1, RASA3, CES2, OPN3, PROCR, TBC1D17, ERF, LCP2, BCAT2, TEKT2, DHX58, SLC37A1, HECTD3, ARFGAP2,
SLC7A11, LONRF3, DDIT4, HDHD3, FAM111A, SDF4, FGR, ERCC2, SLC75A1
